Organism: Homo sapiens
Source: Harmonizome dataset Pathway Commons Protein-Protein Interactions
Set type: interacting protein
Association: protein-protein associations from low-throughput or high-throughput protein-protein interaction data
Measurement: association by data aggregation

Genes (7):
RAMP3, RAMP1, ADM, ARRB2, RAMP2, CRCP, CALCA

Gene set: CALCRL
calcitonin receptor-like.  (NCBI Entrez Gene Database, 10203)
Link: http://www.ncbi.nlm.nih.gov/gene/10203
